Disease: bilateral renal aplasia
Species: Homo sapiens
Database: Alliance of Genome Resources disease annotations
Description: A renal agenesis that is characterized by the absence of both kidneys at birth.
Identifier: DOID:0080200
Parent terms: is a renal agenesis
Evidence codes: IEA electronic annotation

Associated genes (1):
- NPNT (nephronectin): implicated via orthology, IEA based on Npnt (Mmu)
